Organism: Homo sapiens
Source: Harmonizome dataset Achilles Cell Line Gene Essentiality Profiles
Set type: cell line
Association: gene-cell line associations by sensitivity of cell line to gene knockdown
Measurement: relative cell proliferation

Increased fitness (181):
PER2, IFNA1, PLA2G2A, ICMT, DNAJC12, SLC28A3, IFNA13, SOX6, ZIK1, LPGAT1, LILRA2, ARHGAP35, NDOR1, ATP6V1D, BAG1, KCTD6, E2F3, NEIL2, MRPS21, TEAD2, RABL3, TNKS, RREB1, TGFBR3, VPS13B,
MMP19, RHOQ, MAGED1, TOPORS, ZNF140, PDE1A, LAPTM4A, L3MBTL2, GUCY2F, CDK6, DDX49, RASA1, C14orf39, OSR2, TRPM6, TUBA1A, CDC34, OAT, USP30, SENP3-EIF4A1, PHKG1, DDR2, CDC7, HMGB2, BTAF1,
PDHB, GRM5, PTPRU, DPP8, TSSK3, LBX1, ZFP37, TNFRSF17, NEK1, ARPC5, DPYS, SENP3, CDK13, PRKN, ASRGL1, RPS6, DPP3, ZNF148, OR4D11, ST8SIA2, DNM2, TSN, TWIST2, TAS1R1, ZNF35,
RNF213, TPMT, TAAR2, ZSCAN4, H2AC12, ZNF138, LHX5, H2AC11, ZNF747, TMED7-TICAM2, DYNLT3, PRICKLE1, TAF1B, LGI1, KIT, LOC100653162, H2AC4, TAS2R1, AKR1A1, PRKG2, HLA-DQA1, PLD2, SMARCA1, ZNF347, GJA5,
CPA2, MPPED1, HOXC13, CALCR, DLG5, ATP6V0A4, ZNF484, ANP32E, U2AF2, PLA2G4C, IMPA2, IFT27, H2AC7, ARHGEF4, SLC33A1, PROKR2, OXCT2, GPX1, CALML5, ADAMTS9, IGF1R, IL1R1, DKK3, MCHR2, TPTE,
CNKSR2, IARS1, RNF149, PECR, FETUB, TAAR6, AQR, GPA33, GRK7, P2RY13, H2AC20, CP, GTF2F1, ITGA2B, SMS, EFHB, CCR7, EIF3H, H2AC16, CDKL3, IMP4, RPL32, TSC22D2, UBAP1, H2AC8,
PCDHGB3, ALG13, ADGRF5, MMP15, PPT2, ACP6, VTI1A, SLC6A9, FABP1, UBE2F, SNAPC1, GALNT4, CBL, S100B, ADIPOR1, TICAM2, EGR1, CHD5, TARBP1, CLK2P1, CAPSL, NECTIN2, SYT9, ABHD16A, AKAP9,
CHST14, DNMT1, CD209, G3BP2, APOBEC3H, EIF2B5

Decreased fitness (189):
HLA-E, IRF6, LOC100506859, DNAH5, ADGRE2, EVPL, TFB2M, DPP4, CELF2, PCDHA13, SCN2A, STRN, KRT3, POP5, PPM1A, LSM1, ESX1, RHO, ADGRD1, GALNT7, CENPN, BBS1, IL4, MAN2B2, METAP1,
SLC25A15, PTEN, TRHR, BRSK1, ALG8, NSD2, OR51F2, ARHGAP20, ADAM21, FBXL20, CDH5, COBL, PLXNA4, KLRC2, ANAPC5, CD99, ABCC11, SLC16A7, TMPRSS5, GPR155, PCDHA10, SEPTIN3, GPR146, ARHGEF1, BST1,
MS4A14, HIPK4, KRT13, LPCAT2, CHGA, LYPLAL1, RNF19B, FN3K, ZNF791, LMBR1, CHD2, ZHX2, SRI, NMNAT1, UTRN, KRT8, PLA2G2E, PEX11B, OR1B1, LRRFIP2, PAN3, XPR1, SHOX, TMC7, ANPEP,
RBP2, CCR10, RAB21, ATP10A, NDUFA8, TPM3, CETN3, NCAPD2, COG3, KRT6B, IMPACT, TMEM126B, ERI1, FADS6, SERPINA4, C5, SLC4A8, FLG2, SPTAN1, ADAMDEC1, AMY2B, CD79A, RAB23, EDN1, TMX3,
PSEN1, LANCL1, INSM1, S1PR3, HOXA4, NECTIN4, ATP6V0E1, ZNF500, GJA4, GGH, MFN1, ZNF568, FGF13, PGLS, SYT4, FOXP2, ST13, OPA3, TRPM1, ARAP3, ST13P4, FGG, BTG2, RASSF3, KRT7,
SLC35E1, STX17, CHRNA1, DNASE2B, COG2, KCTD3, PTENP1, DHX16, ZNF222, ILK, KRT12, GLE1, HLA-DRB4, GRIN3A, SLCO4A1, RNF24, NUCKS1, GPR83, NT5C1B-RDH14, MTREX, ELF5, CPNE3, RGS1, SEC24D, KRT1,
SBNO1, MGAT2, SREBF2, NR0B2, SLC34A2, GLYR1, S100A13, FBXO9, MAFF, GRIA4, DDB2, MECP2, DHX36, CDCA8, RERG, SPOCK3, ACBD3, TM7SF2, IL26, NDUFC2-KCTD14, DCHS2, IL1RAP, PDE6B, ATP6V1G2, KCNK10,
PCDHB4, DGKG, HLA-DQB2, CREG1, LYRM7, EBP, GIMAP4, SLC25A12, GOLGA4, CEACAM1, HDAC7, PRDX6, PEBP1, CHFR

Gene set: HEC1A
